Organism: Homo sapiens
Source: Harmonizome dataset Pathway Commons Protein-Protein Interactions
Set type: interacting protein
Association: protein-protein associations from low-throughput or high-throughput protein-protein interaction data
Measurement: association by data aggregation

Genes (163):
AGPAT5, NUDCD3, RAB13, ACADS, H2AC4, RHOT2, H3-4, SLC25A5, ADNP2, C2orf69, LMNA, NPLOC4, PARP1, AGL, SLC25A3, CHD4, KPNA3, DTNA, RB1, GPD2, NUCLEOLIN, POGZ, SLC27A4, MSH6, NDUFS1,
XRCC5, DHX9, RFC1, TNXB, UBA52, NOLC1, CHD3, DDB1, H2BC3, CBX1, RBSN, MYO1B, ACP2, CPT1A, TRIM23, HSPA5, AARSD1, H2AC7, E2F3, TFRC, ITGB1, NOC2L, MYBBP1A, MYO6, CHAF1A,
INTS5, CBX3, DDX21, DHCR7, CHAF1B, PRKACA, IMMT, NRF1, TCF7L2, INTS3, CLASP1, HELLS, CCDC9, SLC25A10, AKAP8, H2AZ2, CTNNB1, BARD1, SMARCA1, FMN1, SSH1, NOTCH1, INTS6, ALB, SUN2,
IMPA1, TRIM28, ADNP, TMEM33, CBX5, HNRNPU, SLC25A6, FAT1, DHX33, NUP98, TRRAP, SMARCA4, SP1, MSH2, NUMA1, TECR, AFG3L2, GTPBP2, SCD, H4C6, MATR3, HSP90AB1, LBR, NUP205, RPS27L,
DOCK8, ATP1A1, KAT2A, MYO1C, EFTUD2, HSPA9, HSPA6, KRT9, RPS3, NLN, ENOX2, MLF1, ZNF300, GPAM, L3MBTL3, XRCC6, NAT10, KPNA4, NUP93, H2BC7, POLG, HLTF, CCDC148, SHOC2, PMM1,
CHAMP1, TUT4, HSP90AA1, RHOT1, AHCTF1, WRN, HADHA, PGAP1, INTS1, KDM1A, ALPI, CTNNA1, SMPD4, NCAPG, TCERG1, PCLO, SLC25A4, PRKDC, LRPPRC, ZNF148, STT3A, NINL, ATP2A2, SFMBT1, ZC3H11A,
CEBPZ, ADGRF5, EIF5B, SLC16A3, ATAD3A, NOTCH3, SLC2A1, SEC61A1, EEF1A1, KRT14, DDX41, SIRT7, KRT1

Gene set: ZBED4
zinc finger, BED-type containing 4.  (NCBI Entrez Gene Database, 9889)
Link: http://www.ncbi.nlm.nih.gov/gene/9889
